Organism: Sus scrofa
Source: Gene Ontology annotations
Aspect: biological process
Evidence codes: IEA electronic annotation

Genes annotated directly (1):
- SMO (smoothened, frizzled class receptor): involved in, IEA

GO term: mesenchymal to epithelial transition involved in metanephric renal vesicle formation
A transition where a mesenchymal cell establishes apical/basolateral polarity,forms intercellular adhesive junctions, synthesizes basement membrane components and becomes an epithelial cell that will contribute to the shaping of the metanephric renal vesicle.
Identifier: GO:0072285
Parent terms: is a mesenchymal to epithelial transition involved in metanephros morphogenesis; part of metanephric renal vesicle formation
